PMC9950457-mmc3.xlsx-AP2A Binding Sites GRHL2 KO-LRRC32 GRHL2
Homo sapiens, Enrichr library Rummagene transcription factors

Study: PMC9950457
Set type: gene sets mined from supplementary tables of open-access papers
Resource: https://rummagene.com/

Genes (833):
CYP2A7, GALNT17, CFAP54, SSBP3, ZFP3, ADAMTSL4, KCNRG, ARID4B, SIRPG, RGS9, AADAT, TBL1X, UNCX, USP17L5, POFUT3, SPN, WSCD2, GOLIM4, SLBP, SLC29A2, PARD6G, ACSS3, TMEM121, PRSS38, TRIL,
CDC20, ORM1, USP17L22, USP17L24, TMCC3, CPLX2, YARS2, PKD1L1, HTR1B, RAPGEF2, SPAG6, LETMD1, PTCH1, ADAM17, SPATA17, HNRNPA1L3, BICD1, HDAC4, S100A6, ABCB8, GSG1L, RAB3IP, ST6GALNAC4, SMARCB1, CRABP2,
AFAP1, CFDP1, TPTE2, FAM76A, AZIN1, KLHL31, FRG2C, STK10, UBAC2, OTUB1, SUCO, TLR5, CNMD, KIF26B, CAT, OSBPL2, LRIG2, LSM1, FAM20B, PIGO, EFCC1, GCA, KMT2C, USP17L1, FAM220BP,
DLEC1, DOCK1, CLSTN1, CUL5, TLR2, CECR2, FHL3, CNOT12, EML2, KCMF1, PTBP2, ILRUN, FUBP1, DYNC2I1, USP17L20, GAS2L1, UBE2T, SLC35E2A, LUC7L3, ISX, LRRK1, DIMT1, CRYAA, PPP1R3F, SPRYD4,
ACAD9, RBBP5, UIMC1, PIK3AP1, PIK3CB, ARHGAP21, MRTFA, ATP9A, CCNYL2, NSUN5P2, AKAP1, LMLN, CDH12, GCC2, KCNC3, LUZP1, USP30, SOX2, OBP2A, JMJD4, NXPH2, TLE4, SLC15A2, ADIPOQ, MAP2K1,
PARP1, MYL11, KIF22, GLUD2, CTDP1, PXDC1, SYNPO2, RSBN1L, EEF2KMT, TMEM106B, RFC1, LARP1B, CTDSPL, SLC35B3, ATP6V1G3, ZC3H11A, CISD2, TRIM71, ACADSB, COX7A1, KLHDC4, BSG, ANKRD9, FGFR1, ICE1,
MDFI, AP2B1, PLK3, PTGIS, CDH4, SMAD6, DAPK3, USP17L4, TOR2A, PRCP, GNB1, HHAT, ZNF692, CNTNAP3B, TSSK1A, UACA, ADPGK, RRAS2, DUSP21, CYLC2, GRHL2, ZNF641, DRC8, MLLT10, ENC1,
GAS1, CRLF3, DLL1, KIF17, CYP2A6, PLCZ1, SPOCK2, TPD52L2, DUSP4, THBS4, UFM1, CSF3R, SYT2, MRPS27, CHRNA7, LARP6, GPRIN2, MIB1, IER5, EHMT1, HLX, SLC25A36, ZNF236, FRG2, FAAP20,
ZNG1A, OSR1, UBXN7, TRIM37, USP17L29, NXPH4, DNAJC15, NUDT5, CCNL1, AKAP13, CDK5RAP3, BUB3, GLRA1, ZNF526, NACC1, DHX8, PUM2, PARP11, SUCLG1, ITPKB, WDR45B, RPUSD3, MOSPD1, ZNG1E, KRT8,
NDUFV3, KLHL25, PROM1, RPLP0P6, LAMB1, EID2, ATP8B1, NUP98, DPH6, ZNF335, CENPV, CD180, STAT3, LINGO1, SLC8A1, HECA, CAMK4, SNRNP70, SLC39A14, FNDC3B, RDX, AP2A2, LRRC8D, FIS1, LMOD1,
SMARCA1, NOCT, RPE65, FAM86B1, IL23R, DEPDC1B, RYR1, FGD4, SNX5, DHRS7B, CENPS, CENPS-CORT, SEMA3F, PRKAB2, SLC25A38, UXS1, SRL, CASP9, API5, ETFRF1, HSPB1, FUT4, DNMT3B, SLC36A1, GRM5,
NREP, FMN2, DIDO1, SYTL1, BCL6, KDM2B, IP6K1, BAMBI, AIP, HYDIN, USP17L26, LRATD2, TRAPPC4, NUDT12, TPM1, PMS2, CDKN3, SIRPB1, GATAD2A, CIDEA, BBC3, LIN28A, TEKT5, DENND2A, TEX2,
OBP2B, TLK2, NEDD4L, ALDH7A1, DPP10, DISP1, CD55, KLHL26, MCM9, SPSB1, TRAPPC9, ANXA3, INSR, LHFPL7, SERINC2, INO80, GNAZ, ELOVL7, PLEKHA2, OR4D10, HS3ST2, TPO, FCGR2A, MED11, POC1A,
USP17L3, BAZ2A, STK11IP, SLC35F6, CHRFAM7A, SPOP, TRMT2A, PFKP, EYA1, MTHFD1L, IFT88, GOSR1, XYLT1, SLC2A3, RHBDF1, MEIS3, SCGN, HNRNPH1, ZRANB1, ZHX1, EMP3, A2M, AMOT, TANC1, USP1,
MTHFS, CDH2, HGH1, PERP, TSHZ3, WDSUB1, MTERF1, HOXB1, UCP3, MCHR1, ELF3, UBE2E2, USP17L17, DDX17, SPIN1, PLXNA2, NCK1, TRUB2, KCNC4, RABL2B, GPR37L1, ACTA1, GSE1, KDM4B, USP17L10,
CLEC16A, PPARGC1A, NMNAT2, AAMDC, DHTKD1, IREB2, MEIS3P2, TFAM, SPHK1, DEFB115, CHIC2, PIK3C3, PCSK5, RHEB, LSM14A, BMERB1, KCTD7, TBC1D17, HPDL, RPRD2, RPH3AL, WTAP, CELF4, FSCN2, ETAA1,
BATF3, DDX59, DESI2, EXO1, EID2B, USP17L19, KLHL13, DSP, RSRP1, RAPGEF1, SPIRE1, ZNF329, USP17L15, SLC30A10, FAM86B2, HACD2, RANBP2, ATL3, TMEM268, ARL4D, NIPA2, PARD6B, TMEM68, C1QTNF9B, RNASEH2C,
USP17L21, ACTN2, SCAF4, SULT1A2, MAP4, SVIL, ROPN1L, PIWIL4, SOX13, NECAP2, ARIH2, SLC35E2B, SGMS1, NR2F2, IL9R, ZNF12, GPI, INF2, PNRC1, ATOSA, SERTAD4, TOMM20, FBXW11, PRDM5, EFNA5,
HMCN1, CSF2RA, SLC2A1, YES1, ARHGEF10L, ENTPD4, CHAC1, PAQR8, HNRNPA1L2, SLC38A9, ZFP90, SOS1, MANEA, SLX1A, CNTNAP3, SLC38A2, SOX5, GPT2, VTCN1, ST3GAL2, DMRT3, USP17L27, ADD1, FNDC5, NTMT1,
RBM47, LRRN1, FXYD2, ZBTB33, ZFP14, UBXN10, ZNF593, TTYH3, PCDHAC2, CBR4, UTRN, ZNF607, DNMBP, GLUD1, ATP2A2, NCKAP5L, YTHDF2, FDX1, PHTF2, SULT1A1, EMILIN3, EDARADD, SEMA5A, GULP1, IDH2,
LMOD3, SPACDR, NID1, OCA2, BECN2, FGFBP3, CCNYL3, NEUROG2, DCDC2, NRP1, OR4F17, NUAK1, USP17L7, N4BP3, METTL15P1, NSD1, PRR14, MKX, PPP1R15B, GNAT3, MMEL1, SGO1, ESRRG, DNMT3A, CAPN13,
MYO18B, DAG1, ZNF639, ZFP36L2, GHRH, ARID3A, PDE4DIP, GAB1, WDR5, SBNO1, MEMO1, AGAP3, NUPR2, EEPD1, CDK6, PLEKHG3, DIAPH3, SULT1A4, TRIM56, TEX13C, CLK4, CHD7, GSS, GUSB, SLC39A10,
UNC13A, UBE2H, FASTKD3, USP17L11, C1QTNF9, ANLN, LSAMP, ACTA2, CHCHD10, PIK3R1, NSD3, SFXN2, USP17L13, NFE2, SLC25A42, SERTAD3, ANKS1A, CCDC88C, IQSEC3, H1-0, ZNG1B, MBNL1, HEY2, KIF16B, PRKCZ,
GDF11, USP44, ZNF638, FHOD3, MORC3, METTL24, PHRF1, TENM4, ENY2, BBX, PKIB, FBXL14, PKP2, CST7, PLXND1, GTPBP6, SCAF8, OR4F4, CATSPERG, ALPK3, FCMR, SERPIND1, NEGR1, TMTC2, LYZL1,
OR4F5, AGFG2, EFCAB5, CWH43, TNP1, HS6ST3, USP17L2, TBL1Y, TMEM106A, REXO1, THUMPD2, PDPR, CXCL16, CYP2A13, CA8, HNRNPA1, ATP5PF, PABPC4, PDE4B, REV1, TPM4, RHOH, VAV2, CTSO, COX4I2,
RAD23B, FREM2, SLC2A14, ZNF428, ZNFX1, KCTD1, PLS3, BRAF, OR1M1, ZCCHC13, PSME2, ANKAR, MEOX1, BANF1, SLX1B, PHACTR1, CHRM2, FAM20A, ARHGAP42, SARS2, LYZL2, EEIG1, MC4R, GALM, BRWD1,
USP17L8, SLN, RAMP3, TNK2, RPS16, TSSK1B, TBX2, HNRNPUL2, PDE4D, GSR, SPOPL, CALM2, USP28, MED16, LGR4, DTNBP1, PIWIL1, SHB, EPB41, PAPOLB, PPP1R12C, IRF2BP2, TMEM132C, CAPZA3, TMEM107,
TCAIM, RAB4B, BCL7C, SLA2, BNIP2, BAG3, SLC13A4, PREX1, USP17L30, GLIS2, CHAMP1, USP17L6P, TGIF1, NRTN, SERPINF1, VSTM5, DHRSX, SLC71A2, FAM220A, COL2A1, SULT1A3, ZNF414, KLHL11, MANBA, NOC3L,
ARRDC3, APBB1IP, CSTF3, MS4A2, PANK3, PLEKHG5, TAC4, LGR6, TLE1, NBR1, REEP3, RPL22, SH2B3, FRG2B, F11R, TJP1, TFAP2A, PYCR2, TMEM222, COXFA4L2, ID3, MFAP2, TENM2, TPTE, MEIS2,
RMND5A, RAB35, SORBS1, LAPTM4A, GALC, ZNG1F, LRMDA, SLC26A2, HHIPL2, FAM135B, CRB1, GCN1, CBX4, TMEM242, GNG4, USP17L18, CLINT1, FLVCR1, KDM1A, ZC3H11B, RAB15, CNTNAP3C, NSUN5, PAX6, DUSP10,
CCDC90B, MCM6, KIF21A, SLC2A10, KEAP1, CFAP206, ABHD11, SGCG, HABP2, SLC5A10, MAPKAP1, USP17L12, NUAK2, CERS6, PIM1, SIRAL1, DNAL1, ID1, FOXN3, FZD4, ACTR1B, TCF21, CA2, SH2B2, SIPA1L2,
NECAB2, DEFA5, ZC3H12C, ORM2, TMPRSS9, GARIN4, GPX1, HOXA1, SASH1, ERI1, GAL3ST3, EIF4G2, ZNG1C, SCAND1, FRG1, SLC45A3, ELOVL6, OXSR1, OR2Z1, FOS, APLN, RPLP0, HAPLN1, CCNYL1, USP17L28,
CKAP5, BPNT2, METTL15, METRN, MORC4, KCNJ2, GDAP1L1, PACC1, BCAR1, SMYD2, ZNF703, SLITRK1, TIMM22, TNRC6B, NSG2, RFK, PARN, PRTG, TMEM18, RABL2A, MEIS3P1, SKAP2, PRKD1, PEG10, TUBD1,
PBX1, KCNE2, MYOZ1, PSMD14, USP17L25, SMIM24, XKR7, ADAMTS3
